Organism: Homo sapiens
Source: miEAA, miRTarBase mature

microRNAs (52):
hsa-let-7a-5p hsa-let-7b-5p hsa-let-7c-5p hsa-let-7d-5p hsa-let-7e-5p hsa-let-7f-5p hsa-let-7g-5p hsa-let-7i-5p hsa-miR-10b-3p hsa-miR-122-5p hsa-miR-1304-3p hsa-miR-143-5p hsa-miR-187-5p hsa-miR-205-5p hsa-miR-221-3p hsa-miR-222-3p hsa-miR-3122 hsa-miR-3135b hsa-miR-3148 hsa-miR-32-3p hsa-miR-3652 hsa-miR-3913-5p hsa-miR-4278 hsa-miR-4330 hsa-miR-4430
hsa-miR-4458 hsa-miR-4500 hsa-miR-450a-1-3p hsa-miR-4639-3p hsa-miR-4643 hsa-miR-466 hsa-miR-4668-5p hsa-miR-4716-3p hsa-miR-4731-3p hsa-miR-4789-3p hsa-miR-4801 hsa-miR-504-3p hsa-miR-548c-3p hsa-miR-548v hsa-miR-564 hsa-miR-5693 hsa-miR-5698 hsa-miR-625-5p hsa-miR-628-5p hsa-miR-6499-3p hsa-miR-6513-5p hsa-miR-6732-5p hsa-miR-6794-3p hsa-miR-6794-5p hsa-miR-6805-5p
hsa-miR-891a-3p hsa-miR-98-5p

microRNA set: LYN
